GO term: peptidoglycan-based cell wall biogenesis
Species: Pseudomonas aeruginosa PAO1
Database: Gene Ontology annotations
Description: The chemical reactions and pathways resulting in the formation of the peptidoglycan-based cell wall. An example of this process is found in Escherichia coli.
Identifier: GO:0009273
Parent terms: is a cell wall biogenesis
Child terms with annotated genes: peptidoglycan biosynthetic process (34); Gram-negative-bacterium-type cell wall biogenesis (1); Actinobacterium-type cell wall biogenesis (1)
Aspect: biological process
Evidence codes: IBA biological aspect of ancestor

Genes annotated directly (1):
- PA2536 (phosphatidate cytidylyltransferase): involved in, IBA

Further genes annotated to more specific terms (36):
murB, murD, PA3756, PA4562, PA3460, PA0378, dacC, murF, PA4423, ponA, ftsW, mpl, PA2963, ddlA, pvdL, murA, rodA, glmU, murC, PA3985, mrcB, uppS, PA0788, PA2854, PA3047,
ddlB, murI, ftsI, pbpA, murE, murG, glmM, alr, PA0732, pbpC, mraY
